46, XX Testicular Disorders of Sex Development
Homo sapiens, DisGeNET, all sources

UMLS: C2936419
Class: Congenital Abnormality

Score 0.3 or more (4):
SOX9 NR0B1 NR5A1 SOX3

Score 0.1 to 0.3 (1):
- SRY (sex determining region Y)

Score below 0.1, mostly text-mined (6):
- RSPO1 (R-spondin 1)
- AR (androgen receptor)
- STS (steroid sulfatase)
- FOXL2 (forkhead box L2)
- SOX10 (SRY-box transcription factor 10)
- CDIPT (CDP-diacylglycerol--inositol 3-phosphatidyltransferase)
